# Igs4, Ovary

Organism: Drosophila melanogaster
Source: singleCellBase
Tissue: Ovary

Markers, PMID 33357404 (2):
- bnb (bangles and beads)
- GstS1 (Glutathione S transferase S1)

Papers: Multiple Niche Compartments Orchestrate Stepwise Germline Stem Cell Progeny Differentiation
